Organism: Mus musculus
Source: miEAA, NPInter mature

microRNAs (8):
- mmu-miR-153-3p
- mmu-miR-194-5p
- mmu-miR-196a-5p
- mmu-miR-196b-5p
- mmu-miR-296-5p
- mmu-miR-448-3p
- mmu-miR-488-3p
- mmu-miR-539-3p

microRNA set: NONMMUG021362
